# Charcot-Marie-Tooth disease type 2Y

Organism: Rattus norvegicus
Source: Alliance of Genome Resources disease annotations
Evidence codes: IEA electronic annotation

A Charcot-Marie-Tooth disease type 2 that has material basis in heterozygous mutation in the VCP gene on chromosome 9p13.

Associated genes (1):
- Vcp (valosin-containing protein): implicated via orthology, IEA based on CDC48 (Sce), VCP (Hsa)

Identifier: DOID:0110168
Synonyms: autosomal dominant axonal Charcot-Marie-Tooth type 2Y; autosomal dominant Charcot-Marie-Tooth disease type 2 due to VCP mutation; CHARCOT-MARIE-TOOTH DISEASE, AXONAL, AUTOSOMAL DOMINANT, TYPE 2Y; Charcot-Marie-Tooth Disease, Axonal, Type 2Y; Charcot-Marie-Tooth neuropathy type 2Y; CMT2 due to VCP mutation
Parent terms: is a Charcot-Marie-Tooth disease type 2; is a autosomal dominant disease
